Organism: Bos taurus
Source: Gene Ontology annotations
Aspect: biological process
Evidence codes: IEA electronic annotation

Genes annotated directly (1):
- VPS35 (VPS35 retromer complex component): involved in, IEA

GO term: regulation of terminal button organization
Any process that modulates the frequency, rate or extent of terminal button organization.
Identifier: GO:2000331
Synonyms: regulation of bouton organization; regulation of presynaptic bouton organization; regulation of synaptic bouton organization; regulation of terminal bouton organization; regulation of terminal button organisation
Parent terms: is a regulation of presynapse organization
Regulates: regulates terminal button organization
